Organism: Homo sapiens
Source: Probes & Drugs

Targets (8):
- AMPC: biochemical pActivity 5.6
- CYP1A2 (cytochrome P450 family 1 subfamily A member 2): biochemical pActivity 5.7
- CYP2C19 (cytochrome P450 family 2 subfamily C member 19): biochemical pActivity 5.45
- CYP2C9 (cytochrome P450 family 2 subfamily C member 9): biochemical pActivity 5.3
- HPGD (15-hydroxyprostaglandin dehydrogenase): biochemical pActivity 4.55
- KDM4E (lysine demethylase 4E): biochemical pActivity 4.65
- KMT2A (lysine methyltransferase 2A): biochemical pActivity 4.9
- MEN1 (menin 1): biochemical pActivity 4.9

Compound: WAY-323022
